protein histidine phosphatase activity
Bos taurus, Gene Ontology annotations

Catalysis of the reaction: protein histidine phosphate + H2O = protein histidine + phosphate.

Identifier: GO:0101006
Parent terms: is a phosphoprotein phosphatase activity; is a hydrolase activity, acting on phosphorus-nitrogen bonds
Aspect: molecular function
Evidence codes: IBA biological aspect of ancestor; IEA electronic annotation

Genes annotated directly (1):
- PHPT1 (phosphohistidine phosphatase 1): enables, IEA; IBA
